Organism: Homo sapiens
Source: ChEA3 tissue library, osteoblast
Content: genes co-expressed with the factor in samples of this tissue

Co-expressed genes (300):
ATP9B RPAP2 FAM228B HLA-DQA1 ZNF26 ZNF382 UNC80 ATXN3 KLRD1 MGAT4C ZNF383 PCDHA4 NOPCHAP1 HCAR1 FRK AL023806.1 CCDC122 AKR1B15 RDH16 REL HELB TOGARAM2 ALOX12P2 GALR1 ADGRF1
GADL1 KIAA2012 CCDC125 TCEANC FTO PDE6A CFAP221 PLIN5 OLA1P3 NMNAT1 RP11-526A4.1 ATP10B ITK IGSF6 SEC14L6 RP11-169L17.3 WDPCP DCDC1 ZNF670-ZNF695 LRRC74B RP11-719K4.7 ACSM2A MIPOL1 ZNF891 STK33
CFAP107 MRPS17P1 ZNF713 SLFN12L RP1-76C18.1 NPAP1 HTN1 TMEM212 MYLK3 RP11-307A17.2 LINC02898 MTRFR NUGGC NCMAP C4BPB OPHN1 RP5-1000K24.2 LY9 PRDM7 PCBD2 DPY19L2P2 MYORG YBX1P7 CYP3A5 RP11-346C16.6
PTPN7 KIAA1328 MYO15A CTCFL RP11-188P8.3 ZKSCAN3 SLC6A20 FAM241A HTN3 ADGRD2 GRHL2 HNRNPA1P54 SPN SLC14A2 FAM135B SACK1F KIR3DX1 IYD NLRC3 RP11-536C10.3 FSIP2 TMPRSS4 RP11-74M13.4 MYH7B CCDC30
PLEKHD1 HTRA4 RP11-124L9.2 SULT1B1 PPP5D1P BLOC1S6 TMEM213 MUC5B FGF13 NIBAN3 ACOXL ALDH8A1 SLC35E3 NOS1 AC008072.1 ZNF554 NWD1 OPRD1 SPINK9 KPNA5 RP11-153I24.5 TMEM182 RNF125 DNAJC19P6 NCKAP1L
OR7D2 LRRC57 REDIC1 APOL4 GRM6 POTEC SLC28A2 ZBTB8B RP11-1023L17.2 GRAMD4P3 RGR ZNF483 SSTR2 IGHVII-20-3 F2RL3 RP11-308D16.2 LST1 MORC4 KRT18P1 AL596220.1 SLC24A4 ZNF431 LIN28A MCF2L2 TPH2
ZC3H11D ADGRE2 CAPS2 AGBL1 ZNF793 SLC24A1 RP11-124D2.7 ZNF611 CALB1 FAM221A CYSLTR1 SLC44A3-AS1 E2F3P2 ASTN2 RP11-823P9.3 USP8 IGFL4 RP11-221H10.1 TNFRSF9 CCL22 AP005901.1 FCAR RP1-85D24.3 SLC27A5 RSU1P2
RASEF MTO1 HBM CYP1A2 FAM47E ADGRG2 GLIPR1L2 CFAP54 SHISA9 RP11-398A8.1 IGKV1-33 RP11-116O11.2 ZC3H12D ZNF471 GABPB2 CDH7 C4orf36 DNAH2 ZNF429 ZNF445 RP11-10O17.1 ODF2L GUSBP2 VWA5B1 CFAP97D1
SIDT1 RP11-452D2.2 TBC1D8B ANXA13 TMEM236 NOX5 KIF6 SLC25A45 CA5A EPPIN MACC1 FAM153B STRC NPFFR1 IKZF3 CYP4F8 PTCHD1 RP11-153M7.3 FAM186A GYG2P1 MTCO1P4 RP11-399F4.1 RP4-717M23.2 GUSBP3 C12orf60
ASB3 HP ZNF19 ANKRD36BP2 SRGAP3 TERB1 MAB21L3 GFI1B TAC4 IQCF3 ZIK1P1 MRLN C12orf76 AC109344.1 EYS TTYH1 KCNJ5 PIGR TMEM45A SCIMP RP11-455G16.1 FYB2 CRIPTO CYB5R5 TTC6
RP4-682E18.1 PGM5P2 CHRNA7 A2ML1 GTF2IRD2 ZNF430 TMC2 SYT17 SV2B GRIN2B LILRA2 CSMD3 C16orf82 RP11-589C21.1 FBXO15 CRX CD163 INSL6 STK31 CATSPERG NDUFB9P1 PGPEP1 ATP1A4 RPL21P122 RP5-1063M23.3
ZBTB25 SAG RP11-586D19.1 CD84 KCNG4 ABHD12B ZNF527 ETFBKMT RP11-402K9.1 COL28A1 RP11-347H15.1 NANOG IL12RB1 OR11H1 CHP2 ANKLE1 HMGN1P12 MOGAT3 ZNF774 SPP2 GDA CTD-2110K23.1 HERC2P5 RP3-492P14.2 RP11-270M14.1

Transcription factor: ZNF766 (zinc finger protein 766)
